Organism: Mus musculus
Source: miEAA, miRPathDB GO Biological process mature

microRNAs (6):
- mmu-miR-450a-5p
- mmu-miR-713
- mmu-miR-1932
- mmu-miR-133b-3p
- mmu-miR-369-5p
- mmu-miR-206-3p

microRNA set: regulation of RNA biosynthetic process
